# polycystic liver disease

Organism: Homo sapiens
Source: Rat Genome Database disease ontology annotations
Evidence codes: EXP inferred from experiment; IAGP association of genotype and phenotype; ISO sequence orthology; ISS sequence or structural similarity

A liver disease that is characterized by the presence of multiple cysts located in the liver.

Genes annotated directly (11):
- ALG8 (ALG8 alpha-1,3-glucosyltransferase): IAGP from ClinVar PMID:19862844; IAGP from ClinVar PMID:25741868
- ALG9 (ALG9 alpha-1,2-mannosyltransferase): IAGP from ClinVar; IAGP from ClinVar PMID:25741868; IAGP from ClinVar PMID:31395617
- CDC25A (cell division cycle 25A): treatment, ISO PMID:22155366
- GANAB (glucosidase II alpha subunit): IAGP from ClinVar PMID:25741868; IAGP PMID:27259053; IAGP PMID:31462075
- GPBAR1 (G protein-coupled bile acid receptor 1): ISO PMID:28543567 | treatment, ISO PMID:28543567
- LRP5 (LDL receptor related protein 5): IAGP from ClinVar; IAGP from ClinVar PMID:25741868
- PKD1 (polycystin 1, transient receptor potential channel interacting): ISO PMID:9988265 | severity, ISO PMID:21685914
- PKHD1 (PKHD1 ciliary IPT domain containing fibrocystin/polyductin): IAGP from ClinVar; IAGP from ClinVar PMID:12874454; IAGP from ClinVar PMID:15108277; 5 more
- PRKCSH (PRKCSH beta subunit of glucosidase II): EXP from CTD PMID:21685914; ISS from MouseDO
- SEC63 (SEC63 protein translocation regulator): EXP from CTD PMID:21685914
- UCP2 (uncoupling protein 2): ISS from MouseDO

Further genes annotated to more specific terms (1):
HDAC6

Identifier: DOID:0050770
Synonyms: congenital cystic disease of liver; congenital cystic liver disease; congenital hepatic cyst; fibrocystic liver disease
Parent terms: is a autosomal dominant disease; is a liver disease; is a Cysts
Child terms with annotated genes: polycystic liver disease 2 (1); polycystic liver disease 3 (1); polycystic liver disease 4 (1); polycystic liver disease 1 (5)
